TLR7 (Homo sapiens): relations recorded in MSigDB transcription factor motif sets

TLR7 has its expression controlled by IRF1; IRF8; LEF1; MEF2A; STAT1; STAT2; STAT5A; STAT5B; TFAP4; ZBTB18.